clathrin-coated endocytic vesicle
Bos taurus, Gene Ontology annotations

A clathrin-coated, membrane-bounded intracellular vesicle formed by invagination of the plasma membrane around an extracellular substance.

Identifier: GO:0045334
Parent terms: is a clathrin-coated vesicle; is a endocytic vesicle
Child terms with annotated genes: clathrin-coated endocytic vesicle membrane (9)
Aspect: cellular component
Evidence codes: IBA biological aspect of ancestor; IEA electronic annotation; ISS sequence or structural similarity

Genes annotated directly (5):
- MYO6 (myosin VI): colocalizes with, IEA
- CTLA4 (cytotoxic T-lymphocyte associated protein 4): located in, IEA
- CLTC (clathrin heavy chain): is active in, IBA
- INPP5F (inositol polyphosphate-5-phosphatase F): is active in, IBA | located in, IEA
- LMBRD1 (LMBR1 domain containing 1): part of, ISS

Further genes annotated to more specific terms (9):
AP2A2 AP2B1 AP2M1 AP2S1 EPS15 SLC18A3 STON1 TBC1D5 TYRP1
